# T cell receptor V(D)J recombination

Organism: Homo sapiens
Source: Gene Ontology annotations
Aspect: biological process
Evidence codes: ISS sequence or structural similarity

The process in which T cell receptor V, D, and J, or V and J gene segments, depending on the specific locus, are recombined within a single locus utilizing the conserved heptamer and nonomer recombination signal sequences (RSS).

Genes annotated directly (1):
- LIG4 (DNA ligase 4): involved in, ISS

Identifier: GO:0033153
Synonyms: T cell receptor V(D)J joining; T-cell receptor V(D)J recombination; TCR V(D)J recombination
Parent terms: is a somatic recombination of T cell receptor gene segments; is a V(D)J recombination
